Compound: UK 356618
Species: Homo sapiens
Database: Probes & Drugs

Targets (7):
- BMP1 (bone morphogenetic protein 1): biochemical pActivity 4.28
- MMP1 (matrix metallopeptidase 1): biochemical pActivity 4.29
- MMP13 (matrix metallopeptidase 13): biochemical pActivity 7.14
- MMP14 (matrix metallopeptidase 14): biochemical pActivity 5.72
- MMP2 (matrix metallopeptidase 2): biochemical pActivity 5.75
- MMP3 (matrix metallopeptidase 3): inhibitor; biochemical pActivity 8.2
- MMP9 (matrix metallopeptidase 9): biochemical pActivity 6.08
